# BET1-AS1

Organism: Homo sapiens
Source: Enrichr library lncHUB lncRNA Co-Expression
Set type: genes whose expression correlates most with the named gene across public RNA-seq samples
Resource: https://amp.pharm.mssm.edu/lnchub/

Genes (100):
PPP1R9A, POLI, LNPEP, CHD9, FPGT-TNNI3K, ZNF354B, ADAM20, PCBD2, TAS2R30, TRIM52, ZNF441, RBM33, NHLRC2, ZNF33A, ZNF493, PLEKHA3, DDX17, PGGT1B, MFSD8, ZDHHC21, ZNF808, PURA, TAS2R4, N4BP2L2, BDP1,
ZC3H6, TMEM161B, KANSL1L, CEP120, NFAT5, ZMYM6, SREK1, ZNF280D, CCDC66, NUDT13, ZNF789, THAP6, MLH3, ZBTB37, SENP7, INO80D, CREBRF, CCNT2, C5orf63, SHPRH, DMTF1, BLTP1, NPHP3, PIGB, BRWD1,
ZNF717, BCLAF3, ANKAR, MKLN1, BET1, SPDYE5, ZNF655, ZNF451, NR2C2, C11orf65, POLK, ANKRD36C, SLC9C1, GSAP, KIAA0825, GATAD1, UBN2, KMT2C, MON2, INTU, SNX13, ZNF141, NAPEPLD, RC3H1, MBD5,
ATM, DNAJB14, PTAR1, RNPC3, KRABD5, ZNF891, KLHDC1, ZNF780B, POU5F2, VPS13C, CEP290, ZNF449, KLHDC10, CARF, OCLM, NKTR, ZNF546, ANKRD61, CLK4, BRAF, ZNF23, VPS13A, AFF4, DYNC2I1, GTF2IRD2
